multicentric Castleman disease
Homo sapiens, Alliance of Genome Resources disease annotations

A Castleman disease characterized by systemic inflammatory symptoms, polyclonal lymphoproliferation, cytopenias, and multiple organ system dysfunction caused by a cytokine storm often including interleukin-6.

Identifier: DOID:0111152
Synonyms: HHV-8-associated multicentric Castleman disease; HHV8 Multicentric Castleman Disease; Idiopathic multicentric Castleman's disease; KSHV-Associated Multicentric Castleman Disease; KSHV Muticentric Castleman Disease; MCD
Parent terms: is a Castleman disease
Evidence codes: IEA electronic annotation

Associated genes (1):
- CABIN1 (calcineurin binding protein 1): implicated via orthology, IEA based on Cabin1 (Mmu)
